GO0015937 coenzyme a biosynthetic process
Mus musculus, miEAA, miRWalk GO mature

microRNAs (6):
- mmu-miR-17-5p
- mmu-miR-19b-3p
- mmu-miR-301b-3p
- mmu-miR-30e-5p
- mmu-miR-362-5p
- mmu-miR-9-5p
